# POU2AF1 (POU class 2 homeobox associating factor 1)

Organism: Homo sapiens
Source: ChEA3 tissue library, breast
Content: genes co-expressed with the factor in samples of this tissue

Co-expressed genes (300):
SEPTIN7P2, C9orf152, TCP10L3, ADGRF2P, WDR87, NOS1, AC008132.13, BORCS8, RP11-402K9.1, LSAMP, RNFT2, KCNE1, KIR3DX1, RP11-15G8.1, PARP11, KCNJ6, CSMD1, RFX4, KCTD19, ZNF585B, TNR, INO80C, AGBL4, CFAP92, SLC5A12,
MYLK3, SCN3B, RILPL2, C4orf17, XKR4, HLA-V, CFAP70, MRPS17P1, MROH7, AC156455.2, NOS2P3, GAD2, TBX4, LRRC74B, NPFFR1, GPC2, SLC14A2, TARM1, CCT6B, TOGARAM2, SPATA31C1, RP11-613E4.5, CSTPP1, CNBD2, IFT81,
SLC12A5, SLC22A25, CDH8, ZNF774, GALR1, KSR2, FAM9A, SCN2B, TCAF2, CRYBB2P1, ABHD12B, AC118758.1, CABP1, CEP43, MCF2L2, AC007040.11, IZUMO1, TMEM78, SH2D4B, GRM2, RP1-217P22.2, AC109486.1, CATIP, CYB5R5, RP11-339B9.1,
KRT26, RP11-231P20.2, KCNMB1, NPHP1, SRRM4, PAX1, PDCD6IPP2, PPP5D1P, DPY19L2P2, OTP, ZNF429, CHRM5, OR11A1, CA5A, DNAH9, ACBD7, RP11-74M13.4, SCLY, ATP10B, AC073065.3, CCDC180, LECT2, FXYD2, RNF222, ZKSCAN3,
VPREB1, RP11-111M22.2, AC004813.1, NXF2B, MACROD2, GRAMD4P3, CACNB4, RP11-586D19.1, HRK, RPLP0P2, CHST6, ZNF670-ZNF695, HYAL4, RP11-169L17.3, NMNAT1, TEX35, NUBPL, RHBG, FAM228B, GDNF, ZNF667, ONECUT3, USP49, MC2R, FGF13,
ZNF536, SHISA9, ZFPM2, FGD2, GABRR1, FAM135B, ZNF19, CT476828.21, CT476828.5, C2orf81, SLC30A4, ZBTB8A, AC008072.1, PCBD2, LST1, TMEM236, IQCF3, C4orf36, CTD-2192J16.17, PPP2R2B, FAM227B, ZNF225, AL136097.1, PCDHA4, ADAMTSL3,
ZAN, TCEANC2, CYP11A1, HLA-DQA1, OLA1P3, DNAI4, AL590235.1, GABRB3, RP5-1000K24.2, PDZD7, AL023875.1, RP11-455G16.1, PKD1L2, RP11-12A20.6, ZNF506, TPH2, DYNAP, EFCAB12, SPATA31D4, RP11-402P6.15, ZNF445, PDE12, MTRFR, PPIAL4G, GABRA2,
SLFN12L, STK33, GOLGA6L22, CT476828.20, KCNA1, DNAAF4, FHAD1, ZNF471, CDKL5, AL023806.1, AOC4P, PDP2, KLRD1, CECR2, CHRNA7, WTIP, PLA2G4D, ACTR3C, CA10, MSANTD1, ZNF765, FGGY, TCF21, TRPV5, DNAH17,
CTD-2026D23.1, FAM153B, SLC4A5, FAM169BP, KCNJ15, CFAP221, RP11-44F14.1, CFAP57, BCORP1, CFAP69, CCDC122, ZNF793, CYP3A5, CTCFL, EPPIN, RP11-270M14.1, ATP1A4, VWA3B, CCNB3P1, GLIPR1L2, KLHL33, RDH16, GADL1, CCDC30, LUZP2,
MTO1, RP1-274L7.4, BSN, HTN1, WNT2B, RPS6KA5, GS1-259H13.7, FADS6, C15orf40, EFCAB5, TMEM266, SIRT5, PATE4, RBMS3, CFAP74, DAND5, SERTAD4BP, NEFMP1, TEX26, STOML1, GPALPP1, C1QTNF9, FBXO48, ACOT11, MAB21L3,
RP11-104H15.12, DRAXIN, SLC7A14, MOG, PIWIL1, SNX31, ZNF383, METTL21A, CDH7, SHROOM4, ZNF493, CFAP100, CASP10, CSPG4P12, ZNF674, LRP2BP, LRRC57, POU6F2, RP11-250H24.2, PARP15, RP11-404F10.6, CDK4P1, ALG11, PGM5P2, FEM1A,
YAF2, BMP15, HTR3A, ANXA13, AC079248.1, COL19A1, C2orf92, DUX4L19, RSBN1, AC017081.1, AC017081.3, RP11-308D16.2, TMEM120B, HDIP1, CFAP107, KCNV1, ENAM, HERC2P8, RP1-76C18.1, KANSL1L, SLC17A8, RP11-10O17.1, TRBV7-3, HERC2P5, BCL2L14
